# MP_ABNORMAL_FIBROBLAST_APOPTOSIS

Organism: Mus musculus
Source: MSigDB 2026.2.Mm, Mammalian Phenotype Ontology

change in the timing or the number of fibroblast cells undergoing programmed cell death

Members (51):
- Mgst2 (microsomal glutathione S-transferase 2)
- Lzts1 (leucine zipper, putative tumor suppressor 1)
- Gpx7 (glutathione peroxidase 7)
- Casp3 (caspase 3)
- Babam2 (BRISC and BRCA1 A complex member 2)
- Ccdc6 (coiled-coil domain containing 6)
- Nfe2l2 (nuclear factor, erythroid derived 2, like 2)
- Eloa (elongin A)
- Pdgfrb (platelet derived growth factor receptor, beta polypeptide)
- Rad54l2 (RAD54 like 2 (S. cerevisiae))
- Btrc (beta-transducin repeat containing protein)
- Ikbkb (inhibitor of kappaB kinase beta)
- Lum (lumican)
- Apaf1 (apoptotic peptidase activating factor 1)
- Taf4 (TATA-box binding protein associated factor 4)
- Sesn2 (sestrin 2)
- Birc6 (baculoviral IAP repeat-containing 6)
- Atr (ataxia telangiectasia and Rad3 related)
- Ikbkg (inhibitor of kappaB kinase gamma)
- Npm1 (nucleophosmin 1)
- Fadd (Fas associated via death domain)
- Tnip1 (TNFAIP3 interacting protein 1)
- Ncoa6 (nuclear receptor coactivator 6)
- Gnl3 (guanine nucleotide binding protein nucleolar 3)
- Dap3 (death associated protein 3)
- Aurkb (aurora kinase B)
- Tsnax (translin-associated factor X)
- Trp53 (transformation related protein 53)
- Arhgap1 (Rho GTPase activating protein 1)
- Casp7 (caspase 7)
- Raf1 (Raf1 proto-oncogene, serine/threonine kinase)
- Sh3glb1 (SH3-domain GRB2-like B1 (endophilin))
- Cflar (CASP8 and FADD-like apoptosis regulator)
- Ccdc80 (coiled-coil domain containing 80)
- Rassf5 (Ras association (RalGDS/AF-6) domain family member 5)
- Ing1 (inhibitor of growth family, member 1)
- Mapkap1 (mitogen-activated protein kinase associated protein 1)
- Ddias (DNA damage-induced apoptosis suppressor)
- Usp22 (ubiquitin specific peptidase 22)
- Dcc (DCC netrin 1 receptor)
- Sod1 (superoxide dismutase 1, soluble)
- Mad2l1bp (MAD2L1 binding protein)
- Plp2 (proteolipid protein 2)
- Ccdc47 (coiled-coil domain containing 47)
- BC004004 (cDNA sequence BC004004)
- Bub1 (BUB1, mitotic checkpoint serine/threonine kinase)
- Dkc1 (dyskeratosis congenita 1, dyskerin)
- Ddit3 (DNA-damage inducible transcript 3)
- Rb1cc1 (RB1-inducible coiled-coil 1)
- Skp2 (S-phase kinase-associated protein 2)
- Bcl2l11 (BCL2 like 11)

Exact source: MP:0013500
